Organism: Homo sapiens
Source: Enrichr library PheWeb 2019
Set type: genes mapped to variants associated with a trait
Resource: http://pheweb.sph.umich.edu/

Genes (22):
- STON1-GTF2A1L (STON1-GTF2A1L readthrough)
- CERS6 (ceramide synthase 6)
- NRXN1 (neurexin 1)
- DMRTA1 (DMRT like family A1)
- RBPMS (RNA binding protein, mRNA processing factor)
- ATF7IP2 (activating transcription factor 7 interacting protein 2)
- FTO (FTO alpha-ketoglutarate dependent dioxygenase)
- MEIS2 (Meis homeobox 2)
- PAQR3 (progestin and adipoQ receptor family member 3)
- TIMP2 (TIMP metallopeptidase inhibitor 2)
- KLF13 (KLF transcription factor 13)
- SEMA4A (semaphorin 4A)
- DMD (dystrophin)
- GAB4 (GRB2 associated binding protein family member 4)
- GTF2A1L (general transcription factor IIA subunit 1 like)
- LHCGR (luteinizing hormone/choriogonadotropin receptor)
- NCOA7 (nuclear receptor coactivator 7)
- TBC1D14 (TBC1 domain family member 14)
- BMP2K (BMP2 inducible kinase)
- PTGFRN (prostaglandin F2 receptor inhibitor)
- ROR1 (ROR family WNT receptor 1)
- DDC8

Gene set: Problems associated with amniotic cavity and membranes
